notopleural suture
Drosophila melanogaster, FlyBase phenotype annotations (phenotypic class, or the anatomical structure affected)

Suture of the adult lateral mesothorax that extends posteriorly from the humerus, until meeting the vertical cleft, separating the scutum from the anepisternum.

Identifier: FBbt:00004604
Parent terms: is a mesothoracic suture

Genes whose perturbation gives this phenotype (2):
- ara (araucan): ara<1> PMID:8892233
- caup (caupolican): caup<1> PMID:8892233
